Organism: Homo sapiens
Source: DGIdb

Targets (4):
- TP53 (tumor protein p53): NCI
- TOP2A (DNA topoisomerase II alpha): TTD
- CYP7B1 (cytochrome P450 family 7 subfamily B member 1): NCI
- NOS1 (nitric oxide synthase 1): NCI

Compound: TIRAPAZAMINE
